Phenotype: Alveolar capillary dysplasia
Species: Homo sapiens
Database: Human Phenotype Ontology gene annotations
Description: A developmental defect of the alveolar airspace during cananicular lung development characterized by a decreased number of pulmonary capillaries located away from the alveolar epithelium, thickened alveolar septae, media hypertrophy of small pulmonary arteries and muscularization of distal arterioles, and in some cases lymphangiectasis.
Identifier: HP:0033208
Parent terms: is a Abnormal pulmonary alveolar system development

Genes with this phenotype in their diseases (2):
- FOXF1 (forkhead box F1): alveolar capillary dysplasia with misalignment of pulmonary veins (OMIM:265380, 44/51)
- STRA6 (signaling receptor and transporter of retinol STRA6): microphthalmia, syndromic 9 (OMIM:601186, 1/3)
